Set: transdifferentiation (GO:0060290)
Species: Caenorhabditis elegans
Database: WormEnrichr library Coexpression Predicted GO Biological Process 2018
Set type: genes predicted for the term from their co-expression with genes already linked to it

Genes (73):
- arf-1 (ADP-ribosylation factor 1-like 2)
- arr-1 (Beta-arrestin arr-1)
- asd-1 (RRM domain-containing protein)
- bra-1 (MYND-type domain-containing protein)
- cam-1 (Tyrosine-protein kinase receptor cam-1)
- cdc-25.2 (M-phase inducer phosphatase;M-phase inducer phosphatase cdc-25.2)
- cdk-4 (Cyclin-dependent kinase 4 homolog)
- cdl-1 (Histone RNA hairpin-binding protein)
- ceh-20 (Homeobox protein ceh-20)
- cfz-2 (Frizzled-2)
- cls-3 (Protein CLASP-3)
- cnt-2 (Arf-GAP with ANK repeat and PH domain-containing protein cnt-2)
- coh-1 (Rad21/Rec8-like protein C-terminal eukaryotic domain-containing protein;Rad21_Rec8 domain-containing protein)
- cst-1 (Serine/threonine-protein kinase cst-1 37kDa subunit)
- dhhc-1 (Palmitoyltransferase)
- dpff-1 (Zinc finger protein dpff-1)
- dpy-27 (Chromosome condensation protein dpy-27)
- ebax-1 (SWIM-type domain-containing protein)
- egl-26 (Egg-laying defective protein 26)
- elof-1 (Transcription elongation factor 1 homolog)
- epc-1 (Enhancer of polycomb-like protein)
- epg-7 (Autophagy-related protein 11 C-terminal domain-containing protein)
- eya-1 (Protein phosphatase eya-1)
- fox-1 (Sex determination protein fox-1)
- gei-4 (BZIP domain-containing protein)
- gldi-4 (ZZ-type domain-containing protein)
- ham-3 (SWI/SNF chromatin-remodeling accessory subunit 1)
- hel-1 (Spliceosome RNA helicase DDX39B homolog)
- his-72 (Histone H3.3 type 2)
- hlh-2 (Helix-loop-helix protein hlh-2)
- hmg-1.2 (High mobility group protein 1.2)
- hrpa-1 (Heterogeneous nuclear ribonucleoprotein A1)
- hst-6 (Heparan-sulfate 6-O-sulfotransferase)
- jmjd-2 (Lysine-specific demethylase 4)
- kal-1 (WAP-type 'four-disulfide core)
- ldb-1 (LIM domain-binding protein 1;LIM interaction domain-containing protein)
- let-418 (Protein let-418)
- let-526 (ARID domain-containing protein)
- lgg-1 (Protein lgg-1)
- lin-66 (GATA-type domain-containing protein)
- lsy-2 (Zinc finger protein lsy-2)
- mab-20 (Semaphorin-2A)
- mag-1 (Protein mago nashi homolog)
- mbk-2 (Dual specificity tyrosine-phosphorylation-regulated kinase mbk-2)
- mdt-18 (Mediator of RNA polymerase II transcription subunit 18)
- mec-8 (RRM domain-containing protein)
- mig-2 (Ras-related C3 botulinum toxin substrate 1;Signal recognition particle protein)
- mrg-1 (Mortality factor related protein 1)
- panl-3 (PAN2-PAN3 deadenylation complex subunit PAN3)
- pap-1 (Poly(A) polymerase)
- pbrm-1 (Bromo domain-containing protein;HMG box domain-containing protein)
- peli-1 (Protein pellino)
- pix-1 (SH3 domain-containing protein)
- pkn-1 (protein kinase C)
- rsp-2 (putative splicing factor, arginine/serine-rich 2)
- rsp-6 (putative splicing factor, arginine/serine-rich 6)
- sam-4 (BLOC-1-related complex subunit 5)
- sax-3 (Protein sax-3)
- sdn-1 (Syndecan;putative syndecan)
- set-1 (Histone-lysine N-methyltransferase set-1;SET domain-containing protein)
- sex-1 (Steroid hormone receptor family member cnr14)
- sms-2 (Phosphatidylcholine:ceramide cholinephosphotransferase 2)
- snfc-5 (SWI/SNF Subunit INI1 DNA binding domain-containing protein)
- sop-2 (Polycomb protein sop-2;SAM domain-containing protein)
- sorf-1 (Suppressor of organelle fusion 1)
- swan-1 (WD_REPEATS_REGION domain-containing protein)
- swsn-1 (SANT domain-containing protein;SWI/SNF complex subunit SMARCC2;SWIRM-assoc_1 domain-containing protein)
- syd-2 (Liprin-alpha)
- tam-1 (RING-type domain-containing protein)
- top-1 (DNA topoisomerase 1)
- ubc-3 (UBC core domain-containing protein;UBIQUITIN_CONJUGAT_2 domain-containing protein)
- unc-84 (Nuclear migration and anchoring protein unc-84)
- zen-4 (Kinesin-like protein)
